establishment of planar polarity
Danio rerio, Gene Ontology annotations

Coordinated organization of groups of cells in the plane of an epithelium, such that they all orient to similar coordinates.

Identifier: GO:0001736
Parent terms: is a establishment of tissue polarity; part of morphogenesis of a polarized epithelium
Child terms with annotated genes: establishment of planar polarity involved in nephron morphogenesis (1)
Aspect: biological process
Evidence codes: IBA biological aspect of ancestor; IEA electronic annotation; IGI genetic interaction; IMP mutant phenotype

Genes annotated directly (8):
- b9d2 (B9 domain containing 2): acts upstream of or within, IGI with ZFIN:ZDB-MRPHLNO-041217-5, ZFIN:ZDB-MRPHLNO-120402-3 PMID:21602787
- fat4 (FAT atypical cadherin 4): involved in, IEA
- ift70 (intraflagellar transport 70): acts upstream of or within, IGI with ZFIN:ZDB-MRPHLNO-041217-5, ZFIN:ZDB-MRPHLNO-080107-2 PMID:21602787
- intu (inturned planar cell polarity protein): involved in, IEA
- invs (inversin): acts upstream of or within, IGI with ZFIN:ZDB-MRPHLNO-041217-5, ZFIN:ZDB-MRPHLNO-120402-3 PMID:21602787
- scrib (scribble planar cell polarity protein): acts upstream of or within, IMP PMID:21693519
- stat3 (signal transducer and activator of transcription 3 (acute-phase response factor)): acts upstream of or within, IMP PMID:15452141
- vangl2 (VANGL planar cell polarity protein 2): acts upstream of or within, IMP PMID:12105418; IGI with ZFIN:ZDB-MRPHLNO-041217-5, ZFIN:ZDB-MRPHLNO-080107-2 PMID:21602787; IGI with ZFIN:ZDB-MRPHLNO-041217-5, ZFIN:ZDB-MRPHLNO-080929-3 PMID:21602787; IGI with ZFIN:ZDB-MRPHLNO-041217-5, ZFIN:ZDB-MRPHLNO-120402-3 PMID:21602787; 1 more | involved in, IBA

Further genes annotated to more specific terms (1):
upk3b
